Set: Abnormal Chest Morphology MP:0004134
Species: Mus musculus
Database: Enrichr library MGI Mammalian Phenotype Level 4 2024
Set type: genes associated with a phenotype
Resource: http://www.informatics.jax.org/

Genes (9):
- Cilk1 (ciliogenesis associated kinase 1)
- Col1a1 (collagen, type I, alpha 1)
- Col2a1 (collagen, type II, alpha 1)
- Hoxb4 (homeobox B4)
- Hspg2 (perlecan (heparan sulfate proteoglycan 2))
- Loxl3 (lysyl oxidase-like 3)
- Ptpn11 (protein tyrosine phosphatase, non-receptor type 11)
- Slc35d1 (solute carrier family 35 (UDP-glucuronic acid/UDP-N-acetylgalactosamine dual transporter), member D1)
- Tbx18 (T-box18)
